# positive regulation of flagellated sperm motility

Organism: Canis lupus familiaris
Source: Gene Ontology annotations
Aspect: biological process
Evidence codes: IBA biological aspect of ancestor; IEA electronic annotation

Any process that activates or increases the frequency, rate or extent of flagellated sperm motility.

Genes annotated directly (2):
- PRDM14 (PR/SET domain 14): involved in, IEA
- TAC4 (tachykinin precursor 4): involved in, IEA

Genes annotated directly: involved in, IBA; IEA (4):
CFAP69, TACR1, TACR2, TACR3

Further genes annotated to more specific terms (2):
IQCF1 CCR6

Identifier: GO:1902093
Parent terms: is a positive regulation of cilium movement; is a regulation of flagellated sperm motility; is a positive regulation of cilium-dependent cell motility; is a positive regulation of reproductive process
Regulates: positively regulates flagellated sperm motility
Child terms with annotated genes: positive regulation of flagellated sperm motility involved in capacitation (2)
